non-syndromic X-linked intellectual disability 103
Xenopus tropicalis, Alliance of Genome Resources disease annotations

A non-syndromic X-linked intellectual disability characterized by intellectual disability and facial feature anomalies that has material basis in hemizygous mutation in the KLHL15 gene on chromosome Xp22.11.

Identifier: DOID:0112020
Synonyms: INTELLECTUAL DISABILITY, X-LINKED 103; KLHL15-RELATED CONDITION; MRX103; XLID103; X-linked intellectual developmental disorder 103; X-linked mental retardation 103
Parent terms: is a non-syndromic X-linked intellectual disability; is a X-linked recessive disease
Evidence codes: IEA electronic annotation

Associated genes (1):
- klhl15 (kelch like family member 15): implicated via orthology, IEA based on KLHL15 (Hsa)
